Organism: Homo sapiens
Source: Enrichr library DisGeNET
Set type: genes associated with a disease
Resource: https://www.disgenet.org

Genes (975):
A2M ABCA1 ABCC11 ABCC8 ACAA2 ACAN ACE ACO1 ACP5 ACTB ACTN1 ACVRL1 ADA ADA2 ADAM10 ADAM12 ADAM15 ADAM17 ADAMTS1 ADAMTS12 ADAMTS14 ADAMTS15 ADAMTS16 ADAMTS3 ADAMTS4
ADAMTS5 ADAMTS7 ADAMTS9 ADGRG2 ADIPOQ ADIPOR1 ADIPOR2 ADM AGER AHR AHSA1 AICDA AIMP2 AIP AK4 AKR1B10 AKR1C1 AKR1C2 AKT1 ALCAM ALDH1A2 ALDOA ALOX15 ALOX5 ALPL
ANG ANGPT1 ANGPTL4 ANK1 ANKH ANP32A ANP32B ANXA2 ANXA5 APEX2 APLN APOA1 APOE APOL1 APP AR AREG ARHGAP32 ASIP ASPA ASPM ASPN ATF6 ATG5 ATP1A3
ATP6V1B2 ATP7B ATP9B AURKA AVL9 B2M B4GALNT3 B4GALT7 BAG6 BBC3 BCAP29 BCL2 BCL2L1 BDKRB2 BDNF BECN1 BGLAP BHLHE41 BMAL1 BMP2 BMP4 BMP5 BMP6 BMP7 BMPR1A
BSG BTF3P11 BTNL2 BUD31 C1D C3 C4B CA13 CALCA CALCR CALCRL CALM1 CALR CAMK2B CANT1 CAPG CASC3 CASP1 CASP3 CASP8 CAV1 CCAL1 CCL11 CCL13 CCL18
CCL2 CCL20 CCL21 CCL22 CCL3L1 CCL5 CCN1 CCN2 CCN4 CCN6 CCNB1 CCR2 CCR3 CCR4 CCR5 CCR6 CD14 CD207 CD247 CD2AP CD36 CD38 CD40 CD44 CD46
CD68 CD82 CD86 CDA CDH11 CDH2 CDKN1A CDKN2A CDKN2D CDSN CEBPB CEMIP CETP CFAP97 CFLAR CHADL CHAT CHGA CHI3L1 CHST11 CHUK CILP CILP2 CIRSR CISH
CLC CLCN7 CLEC3A CLEC3B CLEC5A CLEC7A CLIC1 CLIC4 CLOCK CLU CMC1 CMKLR1 CNGB1 CNMD CNR1 CNR2 COG5 COL10A1 COL11A1 COL11A2 COL13A1 COL14A1 COL15A1 COL1A1 COL1A2
COL2A1 COL3A1 COL5A1 COL5A2 COL6A2 COL6A4P1 COL6A4P2 COL8A2 COL9A1 COL9A2 COL9A3 COMP CPA6 CPB1 CPB2 CPNE4 CREB1 CRH CRHR1 CRHR2 CRISP2 CRK CRLF1 CRP CRYAB
CSF1 CSF1R CSF2 CTNNB1 CTSB CTSD CTSK CTSL CXCL1 CXCL10 CXCL12 CXCL13 CXCL16 CXCL2 CXCL6 CXCL8 CXCR1 CXCR2 CXCR3 CXCR4 CXCR5 CXCR6 CYBA CYP19A1 CYP1B1
DAPP1 DCLK3 DCSTAMP DDAH1 DDR1 DDR2 DDX3X DECR1 DEFB4A DEFB4B DIO2 DIO3 DIP DKK1 DKK2 DKK3 DLX5 DMP1 DNMT1 DNMT3A DOT1L DPYSL2 DUS4L DUSP1 DUSP19
EBF3 EDIL3 EDN1 EDNRA EDNRB EEF2 EFEMP2 EFNB2 EGF EGLN1 EGR1 ELAVL1 ELF3 ENG ENO1 ENPP1 EPAS1 EPHB2 EPHB4 ERBB2 ERCC1 ERN1 ERVK-10 ERVK-18 ERVK-19
ERVK-21 ERVK-24 ERVK-25 ERVK-7 ERVK-8 ERVK-9 ESD ESR1 ESR2 ESRRA ETFA EZH2 EZR F2R F2RL1 F8 F9 FAM20C FAM215A FAP FAS FASLG FGF1 FGF13 FGF2
FGF23 FGFR1 FGFR3 FGFR4 FHL2 FLG FLT1 FLT4 FN1 FOS FOSB FOXO3 FOXO4 FOXP1 FPR2 FRZB FSTL1 FTL FTO FZD4 G3BP1 GABPA GADD45B GANAB GAPDH
GAS5 GAS6 GC GCK GDE1 GDF15 GDF5 GHR GJA1 GJC1 GLB1 GLI1 GLRX GLS GNE GNL3 GORASP1 GPBAR1 GPD1L GPI GPNMB GPR101 GPR151 GPR166P GPR22
GPRC6A GRAP2 GREM1 GRN GRP GSTA1 GSTK1 GZMA HADHA HAPLN1 HARS1 HARS2 HAS1 HAVCR2 HBP1 HDAC1 HDAC11 HDAC2 HDAC4 HES5 HFE HGD HGF HHIP HIBCH
HIF1A HLA-A HLA-DRA HLA-DRB1 HMGA2 HMGB1 HMGB2 HMOX1 HNF4A HNRNPD HNRNPK HOXD13 HOXD9 HP HPGD HPGDS HPSE HS6ST2 HSP90AA1 HSP90B1 HSPA4 HSPA5 HTRA1 HYAL1 HYAL2
IBSP ICAM1 ICAM3 IDH2 IDH3A IFNA1 IFNA13 IFNB1 IFNG IGF1 IGF2 IGFBP1 IGFBP3 IGFBP7 IHH IKBKB IKBKE IL10 IL11 IL13 IL16 IL17A IL17B IL17D IL17F
IL18 IL1A IL1B IL1R1 IL1RAP IL1RN IL2 IL20 IL21 IL21R IL22 IL23A IL2RG IL32 IL33 IL34 IL4 IL4R IL6 IL6R IL6ST IL7 IMMT INHBA INPP5D
IPO8 IRF1 IRF4 IRF5 IRX1 ISOC2 ITGA2 ITGA4 ITGB1 ITGB2 ITGB3 ITM2A JAG1 JAM3 JUN JUNB JUND KCNIP3 KCNJ5 KDR KHDRBS1 KIF22 KIF7 KIR3DS1 KIRREL3
KL KNG1 KPNA2 KRT5 LAIR2 LBH LCN2 LEP LEPR LGALS1 LGALS3 LGR6 LIF LIG4 LINC02210-CRHR1 LMNA LMNB1 LMO4 LMX1B LNPEP LOXL2 LPAR1 LPAR2 LPAR3 LRCH1
LRP1 LRP5 LRPAP1 LRPPRC LRRC32 LTB4R LTB4R2 LTBP3 LTBR MAL MAP2K1 MAP2K4 MAP3K11 MAP3K2 MAP3K3 MAP3K4 MAP3K7 MAP4K3 MAPK1 MAPK14 MAPK3 MAPK8 MAPKAP1 MATN1 MATN3
MAZ MCAM MCF2L MDM2 MECP2 MEFV MET MFHAS1 MGP MICE MIP MIR133B MIR139 MIR140 MIR145 MIR146A MIR148A MIR155 MIR17 MIR200B MIR21 MIR210 MIR223 MIR23B MIR27B
MIR301A MIR30A MIR337 MIR33A MIR34A MIR370 MIR373 MIR455 MIR483 MIR488 MIR558 MIR602 MIR608 MIR634 MIR675 MMP1 MMP10 MMP12 MMP13 MMP14 MMP2 MMP25 MMP28 MMP3 MMP7
MMP8 MMP9 MOK MRC1 MRGPRX1 MRGPRX3 MRGPRX4 MRPL49 MSC MSH2 MSH3 MSH6 MSN MSX1 MSX2 MT-CO1 MT-CO2 MT-ND1 MTF1 MVP MYC MYD88 MYDGF MYH13 MYOF
NAF1 NAMPT NAV3 NCF1 NCOA3 NCOR2 NDUFS8 NDUFV1 NFATC4 NFE2 NFE2L2 NFKB1 NGF NLRC3 NLRP3 NLRP6 NME2 NME8 NOD1 NODAL NOS2 NOTCH1 NOTCH3 NOX4 NPAS2
NPPA NR1D1 NR1H4 NR1I2 NR3C1 NTN1 OCRL OMD OPA1 OPCML OPRK1 OPTC OSCAR OSM OXER1 P2RX4 P2RX7 P3H3 P4HA1 P4HA2 PADI2 PADI4 PADI6 PAM PANX3
PARP1 PAX5 PCSK6 PDCD5 PDCD6IP PDE4A PDGFRA PDHA1 PDLIM7 PDYN PECAM1 PEX16 PGF PHEX PI3 PIK3CA PIK3CB PIK3CD PIK3CG PIK3R1 PITX1 PLA2G1B PLA2G4A PLAAT4 PLAU
PLB1 PLCD1 PLCG1 PLG PLOD2 PLS3 PLXNB1 POLDIP2 POMC POU1F1 POU3F3 PPARA PPARD PPARG PPARGC1A PPARGC1B PPP2R1A PRDX5 PRF1 PRG4 PRKACB PRKAR2B PRKCD PRKCZ PRSS55
PRTG PSMB1 PTCH1 PTEN PTGDS PTGER2 PTGER3 PTGER4 PTGES PTGS1 PTGS2 PTH PTH1R PTH2R PTHLH PTK2B PTN PTPN1 PTPN11 PTPN7 PTPRK PTX3 PVT1 PYCARD RAC1
RAN RARB RARRES2 RCN3 RECK REG1A RELA RENBP RHOB RIGI RNF19A RNR2 RNU1-1 ROPN1L ROR2 RORA ROS1 RPL29 RPTOR RRM2B RUNX2 RYR3 S100A1 S100A10 S100A11
S100A12 S100A4 S100A8 S100A9 S100B SAA1 SAA3P SAA@ SAAL1 SAR1A SCG2 SCN3A SCN8A SCN9A SCRN1 SDC1 SDC4 SDCBP SDHA SEC23A SELE SELENOS SEMA3A SEMA3C SEMA3D
SEMA4A SERPINA4 SERPINC1 SERPINE1 SERPINE2 SERPINF2 SET SETD2 SFRP1 SGCG SGSM3 SHH SHMT2 SIK3 SIRT1 SIRT6 SKAP1-AS2 SLC12A9 SLC16A3 SLC16A4 SLC20A1 SLC20A2 SLC25A27 SLC26A2 SLC2A1
SLC39A8 SLC40A1 SLC52A1 SLC5A7 SLPI SMAD1 SMAD2 SMAD3 SMAD7 SMN1 SMN2 SMURF2 SNRPN SNURF SNX19 SOCS1 SOCS3 SOD1 SOD2 SORBS2 SOST SOSTDC1 SOX9 SPAG11A SPAG11B
SPON1 SPP1 SPRY2 SPZ1 SREBF2 SRY ST14 ST3GAL5 STAT3 STMN1 STMN2 STS SULF1 SULF2 SUMO2 SUMO3 SUPT3H SYT1 TAC1 TACR1 TADA1 TAS2R13 TBC1D1 TBX5 TCF4
TENT5A TET1 TFPI2 TGFA TGFB1 TGFB2 TGFBI TGFBR1 TGFBR2 TGFBR3 TGM2 THBS1 THRA TIA1 TIMP1 TIMP2 TIMP3 TIMP4 TIRAP TLR1 TLR2 TLR3 TLR4 TLR5 TLR9
TM2D3 TNC TNF TNFAIP6 TNFRSF11A TNFRSF11B TNFRSF13C TNFRSF17 TNFRSF1A TNFRSF1B TNFRSF6B TNFSF10 TNFSF11 TNFSF13 TNFSF13B TNFSF14 TNPO1 TNXB TP53 TPI1 TPSAB1 TRAF6 TRAP TRAP1 TREM1
TREX1 TRIB3 TRIM2 TRIM21 TRPS1 TRPV1 TRPV4 TSLP TTR TUFT1 TWIST1 TXNDC5 TXNRD1 TYROBP UCMA UCN UCN2 UCN3 UFC1 UFSP2 UNC5B UNC5C UQCC1 VCAM1 VDAC2
VDR VEGFA VEGFC VIM VIP VIPR2 VN1R17P VTN WNK1 WNT5A WWP2 XBP1 XCL1 XYLT1 YME1L1 YWHAQ YWHAZ ZAP70 ZC3H12A ZFP36 ZFYVE9 ZMPSTE24 ZNF423 ZNF687 ZNF780B

Set: Degenerative polyarthritis
